Organism: Homo sapiens
Source: Harmonizome dataset GO Biological Process Annotations 2023
Set type: biological process
Association: gene-biological process associations from curated gene annotations
Measurement: association by literature curation

Genes (2):
GAMT, GATM

Gene list: creatine biosynthetic process
The chemical reactions and pathways resulting in the formation of creatine, N-[amino(imino)methyl]-N-methylglycine. Creatine is formed by a process beginning with amidino group transfer from L-arginine to glycine to form guanidinoacetate, followed by methyl group transfer from S-adenosyl-L-methionine to guanidinoacetate; it is then is phosphorylated to form a pool that stores high energy phosphate for the replenishment of ATP during periods of high, or fluctuating energy demand. In animals, most creatine is transported to and used in muscle. (Gene Ontology, GO_0006601)
Link: http://amigo.geneontology.org/amigo/term/GO_0006601
